Transcription factor: SOX9 (SRY-box transcription factor 9)
Species: Homo sapiens
Database: ChEA3, GTEx co-expression library
Content: the 300 genes whose expression follows the factor's most closely across GTEx samples

Co-expressed genes (300):
SOX2, WWC1, NWD1, MLC1, TTYH1, GABRG1, NR2E1, PHLPP1, PTPRZ1, NTRK2, MRO, LHX2, NPAS3, BCAN, AQP4, MYO10, GPR37L1, ETNPPL, PSD2, CABLES1, ALDH7A1, GPR143, HEPACAM, MT3, NTSR2,
ADCYAP1R1, SLC1A3, STON2, SLC18B1, DDR1, MIR9-1HG, SFXN5, OSTM1-AS1, ACBD7, TUBB2B, STOX1, GLUD1, LIX1, CST3, OLFM2, ACSBG1, SLC39A12, SLC25A18, OBI1-AS1, RGS20, GPC5, BAALC, CTNND2, GRAMD1C, PHGDH,
NKAIN4, ENHO, SLC15A2, DDAH1, FAM171B, ADORA1, CRB2, GPRC5B, AIFM3, FAM181B, SALL3, ATP1B2, AHCYL1, GAREM2, FAM107A, LRP4, TP53BP2, NCAN, POU3F2, ADCY8, LINC01114, YWHAE, MYO6, GABRA2, CRB1,
ASRGL1, SLC1A2, CLCN3, CDH20, TMEM132A, CSPG5, CTNNA2, DIPK1C, MMD2, SCD5, FBXL12, ARHGEF26-AS1, VAC14-AS1, RANBP3L, SMOX, DTNA, MIR9-2HG, LINC02123, METRN, ADGRG1, PON2, ELOVL2, FBXO2, IQCK, HDAC11,
CPE, GDF1, CLDN10, MAPK4, ITM2C, ASB3, NDP, IL17D, ADGRB1, LYPD1, LINC00499, PTN, OPHN1, RLBP1, TSC22D4, KCNJ10, NR4A2, HHIPL1, NDRG2, SLCO1C1, GPM6B, DNAH7, MSI1, POU3F3, ENKUR,
PANTR1, ERBB4, LRRC3B, ARNT2, SLITRK2, ARHGEF4, ALDOC, SLC1A4, SRI, MEGF10, CSTPP1, SOX21-AS1, ASPNAT, GRM3, PHYHIPL, BMP7, KCNIP1, DRC11, CSAG1, SLC6A1, HMX1, MED29, FOXG1, TMEM9B, SLC7A11,
ALDH6A1, CMTM4, TNIK, GRAMD2B, CCDC160, DBX2, TMEM229A, FGFR3, DCLK2, FHIP2A, PCYT1B, SCG3, ATP1A2, PHACTR3, DISP3, PELO, USP46, LSAMP, NRG3, ATAT1, MAP7, PTPRA, LINC01785, ARHGAP5, HIP1R,
NEBL-AS1, NLGN3, PALM, PCDHGC3, GNAO1, MFAP3L, PPP1R26, CHDH, RASL10A, TNR, PPP2R2C, ABAT, RAB11FIP4, ACOT9, C18orf32, LANCL2, KIAA0930, MTSS2, LHFPL3, DCAKD, RFX4, LGI1, SOX21, FMN2, LINC01152,
REL-DT, PITPNC1, APC2, NKAIN3, WASF3, OLIG1, RAB41, LINC01998, OLIG2, ALDH5A1, SLC4A4, ARL6IP1, PPP2R2B, CACNG4, PSAT1, ARF3, ERI3, KBTBD11, GABRB1, THRA, GRID1, ARHGAP32, SMIM45, PCDH9, FAM171A1,
DLL3, TRIM2, LMF1, AMER2, PLEKHB1, ADCY2, FAM169A, LMTK3, CDIP1, CSMD3, CHST1, KIF3B, ACSL6, CHST10, BTBD17, ASTN1, OMG, MT-ATP8, DEAF1, CTXN1, TSPAN7, TNPO2, PEA15, SPX, AMOT,
ERBIN, DPY19L3, BRINP2, GJA1, RHPN2, SHISA7, TMEM219, AGPAT3, ADD3, SAPCD2, TMEM9, PLPP2, WDFY3-AS2, RBMS1, SPAG16, COL20A1, MAP3K13, EEIG1, HELQ, CPNE6, LINC02282, ABR, KIAA0319, GIT1, WDR45B,
CELSR2, GAS2L1, B3GAT1, ELFN2, ZNF343, CDH4, NIM1K, PRIMPOL, ASIC1, PAQR8, C1QL2, LRRC4B, SCRG1, DTNB, RGR, DSCAM, THOC5, CASKIN1, CADM2, NORAD, COX6A1, SRARP, RIMS4, ACSL3, SERP2
